EPHA1
Homo sapiens, Enrichr library BioPlex 2017

Set type: proteins that physically interact with the named protein or belong to its complex
Resource: http://bioplex.hms.harvard.edu/

Genes (66):
AARS2, ACOT9, AP3M1, ARMC9, BTAF1, CAMK1, CAND2, CKAP5, DIAPH3, DYM, DYNC2H1, DYNC2LI1, EIF2B2, EIF2B3, EIF2B4, EIF2B5, EIF4G3, ELMO2, EXOC5, EXOC6B, EXOC7, EXOC8, FAM114A2, GBF1, GPN3,
GSDME, GTPBP3, HAUS7, HEATR3, HIP1R, HOOK2, IQCB1, KIF14, KNTC1, LRBA, LTN1, MIGA1, MTHFR, NCAPD3, NCAPG2, NCAPH2, NF1, NOP9, NUCB1, OPA1, PBXIP1, PEX19, PRKDC, RELCH, RINT1,
RRP1, SAAL1, SLC39A11, SMC2, SMG1, SMG8, SMG9, STAG1, STK17B, TBC1D9, TNPO2, USP34, VPS16, WDR13, XPO4, XPOT
